PMC10148153-mmc1.xlsx-BT474 Trap Vs Wt UP BioRep 1-Unnamed 22
Homo sapiens, Enrichr library Rummagene signatures

Study: PMC10148153
Set type: gene sets mined from supplementary tables of open-access papers
Resource: https://rummagene.com/

Labelled up (390):
KPNA2, GYS1, ACTR2, ARHGAP29, NUDT4, UBE2L5, RPS6KA1, TNK1, VPS4B, KRT6C, ARHGEF2, EIF3I, SLC25A4, HAGH, WDR44, ARRDC1, PPDPF, GANAB, CRBN, GRB2, DCP1A, EBNA1BP2, RFC1, GSTK1, SMARCD2,
CAPNS1, RNF149, ATXN7L3B, FABP5, DAP3, ARL8A, CPSF3, EPN1, KIF1B, STAT2, CARS1, TMED10, MOV10, ITCH, GPI, RAB32, HSPA9, NUP188, AFG3L2, MED14, YTHDF1, POLDIP2, AP2A2, PPA2, RLF,
CLIC1, SF3B3, ANO8, AGAP1, IQGAP1, DPF2, SLC25A1, SHMT2, ADCK5, CLN6, LMBRD2, PLS3, LMNA, ALDH4A1, AHCYL1, PPFIBP2, PRORP, SLC25A3, HACL2, AIF1L, ACAD9, CDK5RAP3, POR, GTF3C4, ZNF629,
NUDT16, LYPLA1, TTLL12, LARP4, PSME3, ZKSCAN4, ACTG1, APEX1, GTPBP10, BBX, TXN, CCT6B, MOCS3, TUBB, SLC3A2, SHB, PHGDH, GNA13, RBBP4, ATP6V1G1, PGM2L1, COQ5, WDR33, TBC1D2B, SLC7A5,
SHISA2, NGLY1, WDR82, MRPL14, ACADVL, NAT14, ACAP2, TSFM, PPIG, TAF6, FABP5P3, NVL, HDAC3, KDSR, IMPDH2, ECHS1, ADD3, SIN3B, DPM1, DDX19A, ETHE1, WDR75, MRPL39, ATP6V0D1, MRPL53,
SCYL2, ARHGAP12, ZSCAN18, TRIM27, ACTBL2, FAR1, ACLY, RBM39, STK24, PDLIM4, FA2H, CDCA2, ALDH18A1, GRHL2, NDUFS4, DHRS1, RBBP9, OCRL, MEST, IVL, SKA3, HAT1, NEDD9, TANC1, FTSJ3,
ATP2A3, SARS2, ZKSCAN1, PPIL2, MLST8, LUC7L2, AHR, EIF3L, EIF5A, HSD17B7, DGAT1, NUP62, STRBP, LCLAT1, DICER1, AKR1A1, MSRB2, ERCC2, EYA3, PFN2, UBE2L3, IDH2, PARP9, ZFP62, ANKS1A,
GLMN, SLC25A40, GPN1, CASK, PDHA1, CHD6, ACSF2, SLC30A9, PLS1, COPZ1, CA5B, RPL5, URB1, THUMPD3, ERP44, NOSTRIN, NUBP2, PPA1, ADRM1, AK1, FARP2, ARF3, PSME2, AURKA, HADHA,
ZNF592, CTBP1, ACOT9, APPL1, WNK2, YWHAG, TMOD3, NOTCH2, TMEM63A, CYP51A1, CLPTM1L, CAPN1, SLC67A2, DDX18, MRPS17, BCAS3, PEF1, POLDIP3, NCAPD3, CPNE3, MIOS, TAP2, ZMYND8, DERA, ABCC1,
TOMM40, GOT2, PHKA1, WWC1, STUB1, EIF5AL1, IDH3B, GALK1, CYB5A, LAMTOR5, CHD3, ANXA6, TSPO, SNAP23, NUP93, MRPS35, MBOAT1, MAPK3, COPB2, SLC1A5, SIRT5, WFS1, LANCL2, PHF6, BCAM,
ACTA2, NUFIP2, PSMA7, EMC8, PDPK2P, BLVRB, CSTF3, GPATCH1, RSBN1, TIMM21, MGST3, GNAS, HTT, ANKRD50, UQCRC1, FARSB, SNTB2, CLK3, ALDH2, DHRS13, TBC1D9B, ERCC5, ETFB, ABL2, MICAL3,
ARHGEF12, FCF1, ZNF687, PPL, NEK7, FN3K, CALR, UPF2, SPACDR, CASP6, HBD, INSIG2, CLCC1, DHRS2, SLC39A11, DOCK9, UBE4A, ZKSCAN3, MRPS10, MYO1D, MAP7, OGA, TWF1, TRIP13, BPNT1,
AP3B1, KRT6A, SLC12A7, RPUSD3, SDC4, GAN, DCXR, INTS10, ETFA, COPE, IMMT, NCDN, PHF2, PTPRD, KRT35, PUM1, HEATR3, ITPK1, PALM, VEZF1, FIS1, CTNNB1, KRT6B, FOXA1, JPH1,
DST, PRDX4, DBN1, ARHGEF17, STIP1, THOC2, IMPA2, GNL3, ZNF22, INTS1, NOL9, CSTF1, PSMD14, MID1IP1, YEATS2, RHEB, DECR1, MAT1A, GTF2F1, TMEM70, JUP, RNF213, PRPS2, MYO1B, IPO4,
RPL19, SUCLG2, RPL38, PPP2R5C, ERBB2, AAAS, TUBA4A, SOWAHC, STK4, HBB, RPTOR, NSFL1C, AP3M1, PKP3, PDPK1, STIM1, GCDH, PDS5B, TOPBP1, PKM, UBE2Z, SACK1G, NIPA1, PDHB, ESRP2,
UHRF1, CAMSAP1, CTNNA2, RSAD1, SLITRK6, SLC5A6, GFM1, ELP4, EPB41L4A, MCM5, DLAT, SP1, RCC1, CSRP1, ABHD12
